Organism: Bos taurus
Source: Gene Ontology annotations
Aspect: biological process
Evidence codes: IBA biological aspect of ancestor; IEA electronic annotation; ISS sequence or structural similarity

Genes annotated directly (7):
- SPACA4 (sperm acrosome associated 4): involved in, IBA
- FREY1 (Frey regulator of sperm-oocyte fusion 1): involved in, IBA; IEA
- DCST1 (DC-STAMP domain containing 1): involved in, IEA
- TMEM81 (transmembrane protein 81): involved in, ISS; IBA; IEA
- IZUMO1 (izumo sperm-oocyte fusion 1): involved in, IEA
- SPESP1 (sperm equatorial segment protein 1): involved in, ISS
- CD9 (CD9 molecule): involved in, IEA; ISS

Further genes annotated to more specific terms (20):
- PRSS55 (serine protease 55)
- A0AAA9ST46
- FER1L5 (fer-1 like family member 5)
- ZPBP2 (zona pellucida binding protein 2)
- FETUB (fetuin B)
- ADAM18 (ADAM metallopeptidase domain 18)
- SPA17 (sperm autoantigenic protein 17)
- LOC112445787 (disintegrin and metalloproteinase domain-containing protein 1a-like)
- ZP4 (zona pellucida glycoprotein 4)
- ADAM3A
- ADAM2 (ADAM metallopeptidase domain 2)
- UBAP2L (ubiquitin associated protein 2 like)
- ZP2 (zona pellucida glycoprotein 2)
- ZP3 (zona pellucida glycoprotein 3)
- LOC100847151
- LOC112442048
- LOC101910148 (disintegrin and metalloproteinase domain-containing protein 1a)
- VDAC2 (voltage dependent anion channel 2)
- LOC112442047
- PRSS37 (serine protease 37)

GO term: sperm-egg recognition
The initial contact step made between the sperm plasma membrane and outer layer of the egg during fertilization.
Identifier: GO:0035036
Parent terms: is a cell-cell recognition; part of single fertilization
Child terms with annotated genes: binding of sperm to zona pellucida (22)
